GO term: glucosylceramidase activity
Species: Xenopus laevis
Database: Gene Ontology annotations
Description: Catalysis of the reaction: D-glucosyl-N-acylsphingosine + H2O = D-glucose + N-acylsphingosine.
Identifier: GO:0004348
Parent terms: is a glycosylceramidase activity
Aspect: molecular function
Evidence codes: IEA electronic annotation

Genes annotated directly: enables, IEA (4):
gba1.L, gba2.S, gba3.L, lctl.L
